Organism: Danio rerio
Source: Gene Ontology annotations
Aspect: biological process
Evidence codes: IBA biological aspect of ancestor; IEA electronic annotation; ISS sequence or structural similarity

Genes annotated directly (5):
- sirt7 (sirtuin 7): involved in, IEA
- trrap (transformation/transcription domain-associated protein): involved in, IBA
- uimc1 (ubiquitin interaction motif containing 1): involved in, IBA
- hpf1 (histone PARylation factor 1): involved in, ISS; IBA
- kdm1a (lysine demethylase 1a): involved in, IEA

Genes annotated directly: involved in, ISS (5):
- rnf168 (ring finger protein 168)
- trip12 (thyroid hormone receptor interactor 12)
- ctps1a (CTP synthase 1a)
- rnf8 (ring finger protein 8, E3 ubiquitin protein ligase)
- babam1 (BRISC and BRCA1 A complex member 1)

GO term: DNA repair-dependent chromatin remodeling
A chromatin remodeling process that allows DNA repair enzyme to access genomic DNA and repair DNA lesions.
Identifier: GO:0140861
Synonyms: DNA damage-dependent chromatin remodelling
Parent terms: is a chromatin remodeling; part of DNA damage response
